hsa-miR-892b
Homo sapiens, Harmonizome dataset TargetScan Predicted Conserved microRNA Targets

Link: http://www.targetscan.org/cgi-bin/targetscan/vert_70/targetscan.cgi?mirg=hsa-miR-892b
Set type: microRNA
Association: target gene-microRNA associations predicted using conserved miRNA seed sequences
Measurement: association by computational motif search

Genes (276):
ITPR1, ZDHHC18, ESRRG, MMD2, CBFB, SYT1, PLAG1, HSF5, HOXC6, CCDC186, CEP95, PDE10A, PIGM, GALNT1, LONP2, SMAP1, GABPA, KMT2E, GRK3, HOXC9, CABLES2, CBX1, GPR146, DENND5B, IGSF3,
SRSF7, WASHC4, PAK3, TMEM165, PGGT1B, LPAR1, PXK, SWT1, SHISA9, CDK17, CCNJL, TRIB2, TLDC2, APLN, FGD6, FAT1, PCDHAC1, PCDHA8, PCDHA13, TCAIM, SLC30A7, PCDHA12, PCDHA11, SLC30A1, PCDHA9,
PCDHAC2, PCDHA5, ABCE1, PCDHA7, PCDHA6, PCDHA1, PCDHA4, PCDHA3, PCDHA10, PCDHA2, GUF1, DNAJB9, CRACD, FZD4, TIA1, PANK3, TENM3, HMGCR, STXBP5L, ELAVL4, CNOT1, BCORL1, GSR, MLLT3, PTP4A2,
LRATD1, INO80, DNAJC16, DMRTA2, SLC5A1, SOCS6, TIMP4, STIP1, PLEKHA8, SIK3, CADM2, LUC7L3, TRPM7, DAZAP2, SLC30A4, CCDC6, YWHAZ, IDE, GABRB2, ZNF287, SIK2, RNF138, FKBP1B, FBXL2, TOX4,
UHMK1, ABAT, SORL1, ARID4B, TUB, ADPRS, BRWD3, SLC11A2, SORCS1, TOP1, TSPYL5, FAM168B, UBE2D2, MED14, GGCX, ZNF879, DLL1, MMGT1, ST8SIA2, ANK3, ABCB9, NSD1, CALN1, HNRNPUL2, PRTG,
FIBIN, SOX5, ST6GALNAC5, DCAF7, MTMR3, CTDSPL2, LTN1, TTLL4, CRK, TIMP3, CACNA1E, TLK2, ABI2, FBH1, ETS1, PAPPA, HOXD13, CDV3, FARP1, KRAS, MAPK10, ARSA, KLHL2, CAPN6, RPH3AL,
GBA2, PCLO, RUNX1T1, SZRD1, FOXN2, NTNG1, UBP1, SMAD9, IRF1, AP2M1, IP6K2, PPIP5K1, HEG1, ADAMTSL3, SLF2, FLI1, DDX6, PRR14L, SPTLC2, IGF1R, NUFIP2, ACVR2A, ROBO1, TSC22D3, APH1A,
ELK1, KIF1C, MAP3K1, PIP5K1A, CLSTN1, CDK19, RGL1, ZBTB44, DPYSL2, TBC1D22B, BTG2, ZNF385C, HNRNPA2B1, SLC26A2, RAB39B, ADCY9, TMEM260, ATP1B4, BAZ2A, KIAA1755, DSEL, MGA, SP1, LGR4, FBXL16,
PITPNM3, S1PR2, SKAP2, GIT1, SRSF3, ARHGEF12, SEMA5A, CBX7, RNF121, NUCKS1, SYNRG, ETV1, RBMS1, TRMT9B, BRD3, NNAT, NOVA1, PPARGC1A, SUGP2, RUNX2, ARHGAP19, B4GALNT1, WDR82, RASGEF1A, CTIF,
SLC23A2, CAMTA1, BICD2, ANKRD52, PPP2R5C, TNRC6B, KDM5A, NAIF1, CREB5, APBA1, TGFB2, CCND1, CLCN5, RBBP4, HYCC2, ST8SIA3, PLEKHM3, CREBRF, IGF2BP1, HNRNPU, KIT, EXTL3, WNT5A, STXBP4, ST6GAL2,
MYLK4, DCLK1, EDAR, ONECUT2, FAM120C, GSE1, IGFBP5, RORA, UBFD1, CCNT2, IL17RD, GFPT1, AFF2, PURB, KIF5C, STX17, SNN, RND2, SRRM4, RAB3B, NFASC, AAK1, IFFO2, NEDD4L, N4BP3,
SH3PXD2A
